Organism: Mus musculus
Source: CellMarker 2.0
Tissue: Ascending aorta
Condition: normal

Marker genes (3):
- Pecam1 (platelet/endothelial cell adhesion molecule 1): experiment (PMID 34587758)
- Cldn5 (claudin 5): experiment (PMID 34587758)
- Cdn5: experiment (PMID 34587758)

Cell type: Endothelial cell, Ascending aorta
Cell Ontology: CL:0000115
Papers: Vascular Smooth Muscle Cell Subpopulations and Neointimal Formation in Mouse Models of Elastin Insufficiency. Arteriosclerosis, thrombosis, and vascular biology 2021 (PMID 34587758)
